Transcription factor: ZNF654 (zinc finger protein 654)
Species: Homo sapiens
Database: ChEA3 tissue library, muscle
Content: genes co-expressed with the factor in samples of this tissue

Co-expressed genes (300):
SBNO1, ATP11B, RLF, ZZZ3, RBM27, WASHC4, TOPORS, ZNF451, FBXO33, ZBTB24, AHCTF1, LIN7C, WAPL, RLIM, ZBTB11, ELF1, ACAP2, KDM5A, AQR, COG3, ZNF551, PTAR1, ZBTB41, SPTY2D1, CCNT1,
PDS5A, BNIP2, IPMK, ARID4B, UBA6, RNGTT, SAMD8, TUT7, RBBP5, AFTPH, NECTIN3, PDZD8, EXOC1, ZBTB1, RO60, PIKFYVE, GOPC, TRPM7, POLK, KLHL15, BIRC2, PAPOLG, DBR1, MAN2A1, ZNF148,
VCPIP1, BBX, INVS, AL109923.1, SECISBP2L, UHMK1, TBK1, ZNF217, TENT2, WDR36, LIN54, PKN2, RAB22A, RPS6KC1, OXSR1, ELL2, RELCH, SMU1, UHRF2, ZNF214, TAF4B, ROCK1, OTULIN, ATF2, FNDC3A,
DHX8, B3GALNT2P1, SLC35D1, SKIC3, CTC-287O8.1, TENT4B, KLHL11, NUP58, XRN1, SHOC2, PRPF40A, SACM1L, SNIP1, TLK2, PWWP2A, CD2AP, ZNHIT6, STX6, RAB3GAP2, RP11-366M4.19, SNAPC3, SP3, PHF3, PRELID3BP4, CSNK1G3,
SIRT1, NUDCD1, GDAP2, TMPPE, RASA2, PIK3C3, SNX14, CEP295, USP29, ZNF484, PRELID3BP6, TRIM64B, ASCC3, RP11-219H23.2, RP11-63E5.1, TRIM51FP, MAP3K2, DPPA3, DNAJC3, RAPGEF6, RP11-735A19.2, PRAMEF7, LEMD3, CHM, NUFIP2,
RP11-432M8.9, PRAMEF22, PRAMEF10, VIRMA, NBN, DNAJB14, TRIM53AP, ARFGEF1, SSU72L2, AC004870.5, RP11-432M8.8, RBBP6, RAB8B, KDM4E, TRIM51G, SNAI1P1, HERC4, FRG2EP, ZNF679, RP11-321E2.6, H1-6, TRIM49D2, TRIM51HP, NPAT, SSU72L4,
PRAMEF4, TRIM53BP, RP11-471N19.1, PRAMEF11, LEUTX, RP11-88I21.1, RP11-321E2.10, MSH3, RP11-321E2.11, ARHGEF28, ATR, PRAMEF12, RP11-392O18.2, MBD3L3, ZSCAN5B, RP11-56P9.11, TRIM49D1, ATM, DUXA, ECD, PRAMEF1, ZNF112, CDK13, ETAA1, MBD3L2,
TRIM49B, PRAMEF2, FRG2FP, ATP5PBP1, AEBP2, SSU72L5, RP11-432M8.13, FRG2, PRR23D1, RP11-432M8.11, PRAMEF27, AKAP10, ZNF644, ANKRD28, HNRNPCL1, TOR1AIP2, INTS6, PRAMEF5, PRAMEF20, RP11-60C6.6, ZSCAN5DP, PRAMEF6, ZSCAN4, PRAMEF14, IQGAP1,
ERCC6L2, GTF2A1, PRSS58, RSBN1, PRAMEF32P, UBTFL7, SENP5, PALS1, ZFP28, CRLF3, ZNF705EP, AC084121.17, TENT5A, RPL7P35, TRIM49, PRR23D2, PRELID3BP7, ITCH, CTC-512J14.5, TRIM48, RUFY2, BOD1L1, SOAT1, PRAMEF28P, NUP54,
ARHGAP12, ZSCAN5C, TBC1D12, ARHGAP18, USP17L7, FBXO28, FOXN2, RP11-60C6.5, FUBP1, C1GALT1, BAZ1A, DYNC2H1, BRAF, TNKS, ZNF292, TEC, RP11-707M1.9, TRIM53CP, ZNF45, SSU72L6, RFPL4A, FRG2B, LTN1, PSEN1, RFPL4B,
BLTP3B, AC073135.3, UBXN7, PAFAH1B2, TRIM51, ARID4A, UTP20, DMXL1, HNRNPCL2, SLC38A2, ZNF699, RP11-432M8.12, DNAJC13, RFPL4AL1, TMEM184C, FAM90A23, STAM2, DUXB, STXBP5, EIF2AK2, RP11-170L3.4, DIS3, KLF18, AHR, APPBP2,
PRAMEF18, MAP4K3, RNF6, MBD3L5, FAM90A28P, SIAH1, RP11-107P7.1, WDR47, PIK3CA, TRIM51DP, RP11-321E2.13, FRG2C, PNP, ZNF136, PRAMEF8, ZNF705A, RP11-432M8.17, BDP1, AHI1, TASOR, RP11-1236K1.8, ZNF735, MLH3, PRAMEF15, PRAMEF35P
